Organism: Homo sapiens
Source: DSigDB
Evidence: ChEMBL activity

Targets (6):
- CYP2D6 (cytochrome P450 family 2 subfamily D member 6 (gene/pseudogene))
- CYP1A2 (cytochrome P450 family 1 subfamily A member 2)
- CYP2C19 (cytochrome P450 family 2 subfamily C member 19)
- PTGS1 (prostaglandin-endoperoxide synthase 1)
- CYP2C9 (cytochrome P450 family 2 subfamily C member 9)
- CYP3A4 (cytochrome P450 family 3 subfamily A member 4)

Compound: ibuprofen
